# astrocyte activation

Organism: Homo sapiens
Source: Harmonizome dataset GO Biological Process Annotations 2025
Set type: biological process
Association: gene-biological process associations from curated gene annotations
Measurement: association by literature curation

A change in morphology and behavior of an astrocyte resulting from exposure to a cytokine, chemokine, cellular ligand, or soluble factor. (Gene Ontology, GO_0048143)

Genes (13):
AGER APP C1D C1QA C5AR1 CNTF GRN IFNG IFNGR1 MAPT PSEN1 TNF TREM2

Link: http://amigo.geneontology.org/amigo/term/GO:0048143
